abnormal motile primary cilium physiology
Mus musculus (genes given as human orthologs), Harmonizome dataset MPO Gene-Phenotype Associations

any functional anomaly of the cilia of the mouse embryo found on the cells of the embryonic node, which generate flow of extraembryonic fluid surrounding the node in a distinct twirling motion that directs fluid flow asymmetrically across the cellular surface to affect asymmetric body plan organization (Mammalian Phenotype Ontology, MP_0008933)

Link: http://www.informatics.jax.org/searches/Phat.cgi?id=MP:0008933
Set type: phenotype
Association: gene-phenotype associations from phenotyping studies of knockout mice
Measurement: association by various assays depending on phenotype

Genes (8):
FOXJ1, NOTO, BICC1, CIMAP3, KIF3A, MKS1, DNAH11, INVS
